Gene list: PMC10337997-DataSheet 1.pdf-6-NFAT5 NFAT5
Species: Homo sapiens
Database: Enrichr library Rummagene transcription factors
Study: PMC10337997
Set type: gene sets mined from supplementary tables of open-access papers
Resource: https://rummagene.com/

Genes (23):
ADAR, AQP1, BPTF, CLEC11A, CNIH1, DYNC1H1, FXR1, HNRNPDL, MARK3, NUFIP2, PAPOLA, PCMTD1, PTK2, RGS5, RSF1, SNX6, SRP9, SRSF11, TCP1, TRA2B, TUBA1B, YME1L1, ZNF706
